Pathway: fatty acid biosynthesis (concise)
Species: Saccharomyces cerevisiae
Database: YeastCyc, ConsensusPathDB

Genes (2):
- FAS1 (tetrafunctional fatty acid synthase subunit FAS1)
- FAS2 (trifunctional fatty acid synthase subunit FAS2)
